# Arthrogryposis multiplex congenita pulmonary hypoplasia

Organism: Homo sapiens
Source: Enrichr library Rare Diseases GeneRIF ARCHS4 Predictions
Set type: genes associated with a disease
Resource: https://www.ncbi.nlm.nih.gov/gene/about-generif

Genes (200):
ABLIM2, ABRA, AC013461.1, ACHE, ACTA1, ACTN2, ACTN3, ADPRHL1, ADSS1, AGBL1, AGL, ALPK3, AMPD1, ANKRD2, ANKRD23, APOBEC2, ART1, ART3, ASB10, ASB11, ASB2, ASB5, ATP1B4, ATP2A1, BIN1,
C10orf71, CA3, CACNA1S, CACNB1, CACNG1, CALML6, CAND2, CAP2, CASQ1, CASQ2, CAV3, CAVIN4, CDH15, CFL2, CH17-472G23.4, CHRNA1, CHRND, CHRNG, CKM, CKMT2, CLCN1, CLIC5, CLTCL1, CMYA5, COQ8A,
CORO6, COX6A2, CSRP3, CYB5R1, DCAF6, DES, DHRS7C, DUSP13B, DUSP29, ENO3, FBP2, FBXO40, FHL1, FHL3, FITM1, FYCO1, GAMT, GYS1, HJV, HRC, HSPB2, HSPB2-C11orf52, HSPB3, HSPB8, ITGA7,
ITGB1BP2, JPH1, JPH2, KBTBD12, KCNJ12, KLHL30, KLHL31, KLHL38, KLHL40, KLHL41, LDB3, LMCD1, LMOD2, LRRC14B, LRRC2, LRRC20, LRRC39, MB, MSS51, MYADML2, MYBPC1, MYBPC2, MYF6, MYH1, MYH2,
MYH7, MYL1, MYL11, MYL3, MYLK2, MYO18B, MYOG, MYOM1, MYOM2, MYOM3, MYOT, MYOZ1, MYOZ3, MYPN, NEB, NEXN, NRAP, NT5C1A, OBSCN, PACSIN3, PDE4DIP, PDLIM3, PEBP4, PERM1, PFKFB1,
PFKM, PGAM2, PGM1, PHKA1, PKIA, PLPP7, POPDC3, PPDPFL, PPP1R3A, PPP1R3C, PPP2R3A, PRKAG3, PROB1, PYGM, RAPSN, RBM24, RP11-451G4.2, RP11-766F14.2, RPL3L, RPL7P3, RTN2, RYR1, SCN4A, SEMA6C, SGCA,
SGCG, SH3BGR, SHISA4, SLC25A4, SLN, SMCO1, SMPX, SMTNL1, SMTNL2, SMYD1, SNTA1, SPEG, SRL, SRPK3, STAC3, STBD1, STYXL2, SVIL, SYNM, SYNPO, SYNPO2L, SYPL2, TACC2, TBX15, TCAP,
TCEA3, TMEM38A, TMEM52, TMOD4, TNNC1, TNNC2, TNNI1, TNNI2, TNNT1, TNNT3, TPM2, TRDN, TRIM54, TRIM63, TTN, TXLNB, UCP3, UNC45B, USP13, VGLL2, WI2-1896O14.1, XIRP1, XIRP2, YIPF7, ZNF106
